Micos complex - mic10c testis-specific variant (MICOS-C10C)
Drosophila melanogaster, FlyBase gene groups

Identifier: FBgg0001944
Parent terms: subgroup of Mitochondrial contact site and cristae organizing system subunits (MICOS)

Members (5):
QIL1, Mic26-27, CG13564, Chchd3, Mitofilin
